BCAT1 (Homo sapiens): relations recorded in curated interaction databases

BCAT1 interacts with ACAA2 (BioGRID) [PMID 31536960]; ACADM (BioGRID) [PMID 31536960]; ADPRH (IntAct/BioGRID) [PMID 28514442]; AGL (BioGRID) [PMID 22863883]; ARID3B (BioGRID) [PMID 26186194, 33961781]; ARNT (IntAct/BioGRID) [PMID 26186194, 28514442, 33961781]; ATIC (BioGRID) [PMID 31536960]; ATXN2 (IntAct/BioGRID) [PMID 26186194, 28514442]; C17orf75 (BioGRID) [PMID 32296183]; CASP6 (IntAct) [PMID 32814053]; CCDC120 (IntAct/BioGRID) [PMID 28514442, 33961781]; CCNF (BioGRID) [PMID 36114006]; CORO1B (BioGRID) [PMID 35831314]; CUL3 (BioGRID) [PMID 35563538]; DMWD (IntAct/BioGRID) [PMID 28514442, 33961781]; DNAJB6 (IntAct) [PMID 32814053]; DNALI1 (IntAct) [PMID 32814053]; DUS3L (BioGRID) [PMID 22863883]; EEFSEC (BioGRID) [PMID 35831314]; EIF4G3 (BioGRID) [PMID 26186194]; ENKD1 (BioGRID) [PMID 32296183]; EPHX2 (BioGRID) [PMID 31536960]; FBXO7 (IntAct/BioGRID) [PMID 26186194, 28514442, 33961781]; FGFR3 (IntAct) [PMID 32814053]; FLYWCH2 (IntAct/BioGRID) [PMID 26186194, 28514442, 33961781].
BCAT1 interacts with GFOD1 (IntAct/BioGRID) [PMID 26186194, 28514442, 33961781]; GPX1 (BioGRID) [PMID 31536960]; GSN (IntAct) [PMID 32814053]; GTF2A1 (IntAct/BioGRID) [PMID 28514442, 33961781]; GTF2F1 (BioGRID) [PMID 22863883]; HELZ (IntAct/BioGRID) [PMID 26186194, 28514442, 33961781]; HIBADH (BioGRID) [PMID 31536960]; INPP5B (BioGRID) [PMID 35831314]; KDM1A (IntAct/BioGRID) [PMID 23455924]; KLF11 (IntAct) [PMID 32814053]; LAMP2 (IntAct) [PMID 32814053]; LDHA (BioGRID) [PMID 31536960]; LRIF1 (IntAct/BioGRID) [PMID 26186194, 28514442]; MIF (BioGRID) [PMID 33961781]; MORN5 (IntAct/BioGRID) [PMID 28514442, 33961781]; PAPLN (BioGRID) [PMID 33961781]; PER1 (BioGRID) [PMID 26186194]; PJA1 (BioGRID) [PMID 26186194]; PPP2R5D (IntAct/BioGRID) [PMID 26186194, 28514442, 33961781]; PRKAR1B (BioGRID) [PMID 33961781]; PRMT6 (IntAct/BioGRID) [PMID 23455924]; PRNP (IntAct/BioGRID) [PMID 29791485]; PROSER2 (IntAct/BioGRID) [PMID 28514442]; PRPF40A (IntAct) [PMID 32814053]; PRR14L (BioGRID) [PMID 26186194, 33961781].
BCAT1 interacts with PRXL2B (IntAct/BioGRID) [PMID 28514442, 33961781]; PSAP (BioGRID) [PMID 22863883]; PUS1 (BioGRID) [PMID 22863883]; RAB3GAP1 (IntAct/BioGRID) [PMID 26186194, 28514442, 33961781]; RNF126 (BioGRID) [PMID 33961781]; SERPINE2 (BioGRID) [PMID 22863883]; SMAD5 (IntAct/BioGRID/HPRD) [PMID 15231748]; SNF8 (BioGRID) [PMID 22863883]; SPARC (BioGRID) [PMID 31536960]; TCF7L2 (BioGRID) [PMID 33961781]; TRIM14 (BioGRID) [PMID 29053956]; TRIM28 (BioGRID) [PMID 29955894]; TRIM55 (BioGRID) [PMID 31391242]; TRIM63 (BioGRID) [PMID 31391242]; TRIM67 (BioGRID) [PMID 36215168]; TRIP12 (IntAct/BioGRID) [PMID 26186194, 28514442, 33961781]; TRMT44 (BioGRID) [PMID 26186194, 33961781]; TSEN34 (BioGRID) [PMID 35831314]; USP15 (BioGRID) [PMID 26186194]; VCP (BioGRID) [PMID 29540532]; WWP2 (BioGRID) [PMID 31048545]; YEATS2 (IntAct/BioGRID) [PMID 26186194, 28514442, 33961781]; ZNHIT2 (BioGRID) [PMID 26186194]; ZZZ3 (IntAct/BioGRID) [PMID 28514442, 33961781].